Organism: Arabidopsis thaliana
Source: Gene Ontology annotations
Aspect: molecular function
Evidence codes: IBA biological aspect of ancestor; IDA direct assay; IEA electronic annotation; IMP mutant phenotype; ISS sequence or structural similarity

Genes annotated directly (9):
- GMII: enables, IDA PMID:16460512; IEA; IBA
- MNS3: enables, IDA PMID:20023195
- MNS1: enables, IDA PMID:19914916; IDA PMID:20023195
- AT1G27520 (Glycosyl hydrolase family 47 protein): enables, IMP PMID:24737672; IEA
- AT5G43710 (Glycosyl hydrolase family 47 protein): enables, IMP PMID:24737672; IBA; IEA
- AT3G26720 (Glycosyl hydrolase family 38 protein): enables, IDA PMID:16233119; IEA; IBA
- AT5G66150 (Glycosyl hydrolase family 38 protein): enables, IEA; ISS; IBA
- AT5G13980 (Glycosyl hydrolase family 38 protein): enables, IEA; ISS; IBA
- MNS2: enables, IDA PMID:19914916; IDA PMID:20023195

GO term: alpha-mannosidase activity
Catalysis of the hydrolysis of terminal, non-reducing alpha-D-mannose residues in alpha-D-mannosides.
Identifier: GO:0004559
Parent terms: is a mannosidase activity
Child terms with annotated genes: mannosyl-oligosaccharide mannosidase activity (6)
